# positive regulation of telomere maintenance in response to DNA damage

Organism: Mus musculus
Source: Gene Ontology annotations
Aspect: biological process
Evidence codes: IEA electronic annotation; IMP mutant phenotype

Any process that activates or increases the frequency, rate or extent of telomere maintenance in response to DNA damage.

Genes annotated directly (14):
- Actr8 (ARP8 actin-related protein 8): involved in, IMP PMID:23979016
- Actr5 (ARP5 actin-related protein 5): involved in, IMP PMID:23979016
- Ino80c (INO80 complex subunit C): involved in, IMP PMID:23979016
- Actl6a (actin-like 6A): involved in, IMP PMID:23979016
- Uchl5 (ubiquitin carboxyl-terminal esterase L5): involved in, IMP PMID:23979016
- Ruvbl1 (RuvB-like AAA ATPase 1): involved in, IMP PMID:23979016; IEA
- Yy1 (YY1 transcription factor): involved in, IMP PMID:23979016
- Tfpt (TCF3 (E2A) fusion partner): involved in, IMP PMID:23979016
- Ruvbl2 (RuvB-like AAA ATPase 2): involved in, IMP PMID:23979016; IEA
- Ino80 (INO80 complex subunit): involved in, IMP PMID:23979016
- Mcrs1 (microspherule protein 1): involved in, IMP PMID:23979016
- Ino80b (INO80 complex subunit B): involved in, IMP PMID:23979016
- Ino80d (INO80 complex subunit D): involved in, IMP PMID:23979016
- Nfrkb (nuclear factor related to kappa B binding protein): involved in, IMP PMID:23979016

Complexes and other annotated entities (1):
- INO80 chromatin remodeling complex: involved in, IMP PMID:23979016

Identifier: GO:1904507
Synonyms: positive regulation of DNA damage response, telomere maintenance; up regulation of DNA damage response, telomere maintenance; up regulation of telomere maintenance in response to DNA damage; up-regulation of DNA damage response, telomere maintenance; up-regulation of telomere maintenance in response to DNA damage; upregulation of DNA damage response, telomere maintenance
Parent terms: is a positive regulation of telomere maintenance; is a positive regulation of response to stimulus; is a regulation of telomere maintenance in response to DNA damage
Regulates: positively regulates telomere maintenance in response to DNA damage
